Organism: Rattus norvegicus
Source: MSigDB C2, Enrichment Map gene sets
Note: members projected from human orthologs

Genes (41):
Akt1, Arrb2, Crebbp, Csnk1a1, Csnk1d, Csnk1e, Csnk1g1, Csnk1g2, Csnk1g3, Fbxw11, Foxa2, Gli1, Gli2, Gnai1, Gnai2, Gnai3, Gnao1, Gnaz, Gnb1, Gsk3b, Hdac1, Hdac2, Ift88, Kif3a, Lgals3,
Map2k1, Mtss1, Pias1, Prkaca, Prkcd, Ptch1, Rab23, Rbbp7, Sap18, Shh, Smo, Spop, Sspo, Stk36, Sufu, Xpo1

Pathway: PID_HEDGEHOG_GLI_PATHWAY
